# GOCC_EXTRINSIC_COMPONENT_OF_PRESYNAPTIC_MEMBRANE

Organism: Homo sapiens
Source: MSigDB 2026.2.Hs, GO cellular component

extrinsic component of presynaptic membrane

Members (9):
- C1QA (complement C1q A chain)
- PICALM (phosphatidylinositol binding clathrin assembly protein)
- DNAJC6 (DnaJ heat shock protein family (Hsp40) member C6)
- AP2B1 (adaptor related protein complex 2 subunit beta 1)
- C1QB (complement C1q B chain)
- AP2M1 (adaptor related protein complex 2 subunit mu 1)
- C1QC (complement C1q C chain)
- CTNNA2 (catenin alpha 2)
- SNAP91 (synaptosome associated protein 91)

Exact source: GO:0098888
